Organism: Homo sapiens
Source: KEA3, ARCHS4.coexp library
Content: genes co-expressed with the kinase across public RNA-seq samples

Co-expressed genes (300):
IQCF6, TSPAN16, GARIN3, ACTRT2, NPIPB7, CST8, LRTM3, SPPL2C, CCIN, CCDC196, CALR3, SPATA31D5P, GALNTL5, KIF2B, RPL12P3, ACR, CCDC116, CD163L1, SPATA31D1, BPIFA3, GARIN4, PGK2, GOLGA6C, TEX38, CRISP2,
GOLGA8K, CCDC136, TMEM191B, ZMYND15, AKNAD1, GTF2IP12, RNASE11, USP6, AP2A1, TBC1D3P1, TMEM191C, IRGC, GOLGA6L10, CBY2, OR11K1P, TTLL8, MROH5, RNF148, EVX1, H1-9P, MROH7, SEBOX, CYLC2, TSSK1B, FAM217A,
NSUN4, HSFY2, FUNDC2P2, CABS1, RIMBP3, DNAJC4, CPAP, GGN, TBC1D3F, SPANXN1, GTSF1L, OR2H1, CFAP144P1, IQCF5, PRSS37, LRRC37A9P, SPATA31A3, RGS22, ETNK2, MS4A14, LPIN1, LMNTD2, ADAM6, GARIN1A, SPATA19,
MTPAP, IQCF1, UBL4B, ZDHHC19, PRNT, PPP1R2C, UBQLN3, GARIN1B, SPANXN5, TBC1D3P2, NEFHP1, GOLGA6L7, POTED, NT5C1B-RDH14, PLCZ1, DCDC2C, DNAAF3, ACSBG2, ACTRT1, GOLGA2P9, NUP210P1, GOLGA6D, BOD1L2, HOMER2P2, SPATA31D3,
TMEM191A, UBQLNL, VCY1B, NT5DC4, CCDC187, GOLGA6A, CYLC1, CCDC185, GTF2IP2, TEKT5, STPG3, PMFBP1, SLC25A1P3, MTRNR2L11, H1-7, DRICH1, SPZ1, KLHL10, ELOA2, CDK11A, NPIPB6, POLR1HASP, SPATA12, TP53TG3HP, CCER1,
HSPA1L, PRM1, SH3GL3, GOLGA2P6, CCDC169-SOHLH2, ST6GALNAC2, ZNRF4, SPATC1, CLPB, OR7E101P, GOLGA8T, CIMAP1D, SNX33P1, ADAD1, TBC1D3H, TNP2, TTLL6, PROCA1, GOLGA8UP, SPATA31E1, SPEM1, HSFY1, TSKS, FNDC11, OAZ3,
SPATA18, TNP1, TBC1D3B, FAM187B, FSCB, TBC1D3, ACTL9, GOLGA6L22, HOMER2P1, GOLGA6L5P, H2AP, SPATA31A1, FNDC8, SMKR1, UBE2DNL, GOLGA6L6, GOLGA6L17P, DUSP21, TBC1D26, PIWIL1, SPDYE10, NUPR2, TBC1D28, PHF7, LRRC37A3,
FAM186A, GSG1, PRSS54, MYH7B, DUSP15, CCT8L2, EIF4BP8, SPMIP9, TPD52L3, HSFY1P1, GARIN6, FAM153A, ZCCHC13, HNRNPLP2, DKKL1, ISG20L2, TMPRSS4, SPACA3, TBC1D29P, PRSS58, SPATA31A5, PRR30, GTF2IP20, PFN3, SSUH2,
RNF151, AGAP13P, SRRM5, LRRC71, SMCP, ODF2, TCP11, FBXO39, SAXO1, ARL2BPP3, ANKRD53, MEX3B, SPATA31F1, GIGYF2, SPATA31C1, VCX3B, OR7E156P, SPATA31F2P, CCDC54, VCY, DBIL5P, AKAP1, FAM238B, CCNY, SPATA31C2,
TPPP2, NPIPB4, DDI1, ODF1, PCSK4, CCDC188, OXCT2, TBC1D3I, GOLGA6L4, TMEM31, GARIN5B, DNAJB3P, LRRC74A, DCAF1, SPATA31A6, EVX2, LINC01347, ZNF513, RNF133, TMCO5B, SPACA4, CCDC63, ZIM2, DNAJB8, AKAP3,
AXDND1, HCN4, LRRC37A11P, LRRC52, SLFNL1, ACTL7A, PRM2, SPATA32, SPATA3, RAB11FIP5, CTAGE1, TXNDC2, SOX30, HLA-F, VWA3B, ALMS1, KRT33A, TSSK3, ACTL7B, MROH2B, NT5C1B, TMCO5A, AKAP4, VCX, TBC1D3G,
GARIN2, GOLGA6B, SUN5, TSSK6, LRRC37A6P, GOLGA6L2, MARCHF10, SSMEM1, GOLGA8F, PRM3, VN1R32P, LELP1, TRIM42, GOLGA6L3P, GOLGA8O, OR5E1P, UBE2U, GOLGA8G, DNAJA1P5, SORBS3, LRRIQ4, RPL31P57, CLK2P1, CABYR, PDSS1P2

Kinase: TSSK2 (testis specific serine kinase 2)
